# negative regulation of T cell apoptotic process (GO:0070233)

Organism: Mus musculus
Source: miEAA, GO Annotations indirect mature

microRNAs (34):
mmu-miR-497a-5p, mmu-miR-181a-5p, mmu-miR-15b-5p, mmu-miR-466e-5p, mmu-miR-466p-5p, mmu-miR-466d-5p, mmu-miR-129-5p, mmu-miR-758-3p, mmu-miR-466i-5p, mmu-miR-466l-5p, mmu-miR-15a-5p, mmu-miR-322-5p, mmu-miR-503-5p, mmu-miR-466k, mmu-miR-3098-3p, mmu-miR-3102-3p, mmu-miR-466a-5p, mmu-miR-1187, mmu-miR-1904, mmu-miR-17-5p, mmu-miR-429-3p, mmu-miR-340-5p, mmu-miR-3093-5p, mmu-miR-3105-3p, mmu-miR-16-5p,
mmu-miR-34a-5p, mmu-miR-449a-5p, mmu-miR-374b-5p, mmu-miR-7b-5p, mmu-miR-1907, mmu-miR-210-3p, mmu-miR-204-5p, mmu-miR-195a-5p, mmu-miR-541-5p
